GO term: cartilage development involved in endochondral bone morphogenesis
Species: Gallus gallus
Database: Gene Ontology annotations
Description: The process whose specific outcome is the progression of the cartilage that will provide a scaffold for mineralization of endochondral bones.
Identifier: GO:0060351
Parent terms: is a cartilage development; part of endochondral bone morphogenesis
Child terms with annotated genes: chondrocyte differentiation involved in endochondral bone morphogenesis (7); growth plate cartilage development (12)
Aspect: biological process
Evidence codes: IEA electronic annotation

Genes annotated directly (1):
- TRPV4 (transient receptor potential cation channel subfamily V member 4): involved in, IEA

Further genes annotated to more specific terms (12):
- SOX9 (SRY-box 9)
- CER1 (cerberus 1, DAN family BMP antagonist)
- NPR2 (natriuretic peptide receptor 2)
- TSKU (tsukushi, small leucine rich proteoglycan)
- CTDSPL2 (CTD small phosphatase like 2)
- ATF2 (activating transcription factor 2)
- ANXA2 (annexin A2)
- SDC3 (syndecan 3)
- A0A8V0ZYL9
- STC1 (stanniocalcin 1)
- NPPC (natriuretic peptide C)
- SHH (sonic hedgehog)
